Organism: Saccharomyces cerevisiae S288C
Source: Gene Ontology annotations
Aspect: molecular function
Evidence codes: IDA direct assay; NAS non-traceable author statement

Genes annotated directly (2):
- NAM7: enables, IDA PMID:7489520
- SEN1: enables, IDA PMID:26198638

Complexes and other annotated entities (1):
- NRD1 snoRNA termination complex: enables, NAS PMID:26198638

GO term: 5'-3' DNA/RNA helicase activity
Unwinding of a DNA/RNA duplex in the 5' to 3' direction, driven by ATP hydrolysis.
Identifier: GO:0033678
Synonyms: 5' to 3' DNA/RNA helicase activity; ATP-dependent 5' to 3' DNA/RNA helicase activity; ATP-dependent 5'-3' DNA/RNA helicase activity
Parent terms: is a DNA/RNA helicase activity
